# UCAUGCG

Organism: Arabidopsis thaliana
Source: miEAA, miRBase Seed family mature

microRNAs (1):
ath-miR393b-3p
